# Arthropathy

Organism: Homo sapiens
Source: Harmonizome dataset DISEASES Text-mining Gene-Disease Association Evidence Scores 2025
Set type: disease
Association: gene-disease associations from automated text-mining of biomedical literature
Measurement: association by text-mining

A bone inflammation disease that is located_in joint. (Human Disease Ontology, DOID_381)

Genes (831):
F8, CRP, TNF, ANKH, IL17A, F9, IL1B, IL6, HLA-B, ACAN, IL1A, TNFSF11, ERAP1, PRG4, CD4, IFNG, MMP3, ALPL, ENPP1, IL23R, TNFRSF11B, BGLAP, IL10, HFE, PRTN3,
B2M, CD8A, TGFB1, BMP2, IL22, F7, SOST, RUNX2, COL2A1, MMP13, F2, DKK1, ALB, CXCL8, VWF, F3, IL4, HGD, MEFV, NLRP3, ADAMTS5, IGF1, PTH, COMP, HLA-DRB1,
NOD2, IL18, ACP5, ACVR1, IL2, GDF5, SAA2, SPP1, NOG, CCL2, SAA1, PTGS2, IL17F, MRAP, IL1RN, CSF2, CCN6, HLA-C, SP7, ADAMTS4, BMP7, MMP1, IBSP, CCL8, INS,
TAC1, TLR4, TNFRSF10A, ERAP2, TNFRSF1A, CD68, SLC40A1, GPT, SOX9, IL17RA, ADAMTS3, IFNA1, IL23A, AGBL2, TRPV4, MMP9, CD80, JAK1, TYK2, FOXP3, HAMP, CASP1, PTPRC, CTSK, LAPTM4A,
STAT3, HJV, IL13, NFKB1, COL1A1, BMP4, FGF2, GAPDH, MMP2, TLR2, CTLA4, PHOSPHO1, FN1, HLA-A, BMP6, TFR2, NGF, CXCL10, PTPN22, IL15, CKM, PXDN, PXDNL, ACE, CKB,
CKMT2, PTH1R, CD163, CKMT1B, KIR3DL2, CSF1, IL6R, CCL3, FGF18, IL1R1, DMP1, JAK3, JAK2, ITGAM, TNFAIP3, FMOD, ACTB, FGF9, ICAM1, BGN, CTNNB1, TIMP1, PSTPIP1, TNXB, COL10A1,
MPO, CD28, CCL5, FGF7, IL7, FGF8, CD34, DCN, FCGR3B, CD86, FGF3, FCGR3A, IHH, FGF10, FGF16, FGF20, FGF6, FGF22, FGF17, FGF5, FGF4, TNFSF13B, IFNB1, MGP, F11,
CD19, CXCL1, ATP12A, ATP4A, IL5, CCL7, CCL20, STAT1, VCAM1, JUN, TNFRSF1B, THY1, F10, CREG1, PDE4A, AMBN, CCR6, COL1A2, STAT4, TRIM21, PLG, CCRL2, COL11A1, ITGAX, CD44,
CARD9, CXCL12, ABCC6, IL33, IL17RC, CEMP1, CXCL9, COL5A1, TRAF6, ELN, CSF3, MSX2, IFIH1, TLR9, ARSJ, OSM, CD40, MYD88, NT5E, LTA, HP, KNG1, IL36RN, SELL, TFPI,
ENG, IL9, PTHLH, IL1R2, MVK, TBX21, AGBL3, ZAP70, POMC, NFATC1, FGF23, LEP, C3, CD40LG, HSPD1, CCL4, ANTXR2, IL25, COL9A1, CD69, SST, NLRC4, COL3A1, COL9A2, TTR,
PECAM1, TLR3, MKX, AKT1, PADI4, TNMD, PIK3C2A, CARD14, HLA-DQA1, SLC20A1, PHEX, SAMHD1, IL36R, LPIN2, GDF7, TLR7, SELE, TNFRSF25, COL11A2, SLCO2A1, CCN2, DNASE2, FOS, IFNAR1, NFKBIA,
LRP5, HIF1A, PTGER4, MTOR, KIF21B, IL7R, IL12RB1, ADAM17, SERPINA1, EGF, XDH, TRPV1, IL38, RHBDF2, CCL13, S100A12, EPO, CXCR3, IL12RB2, IL17C, CHI3L1, IFNA2, CD1D, MMP8, PIK3CA,
HPGD, IL11, CASP3, NLRP12, CAMP, IL2RA, CD1C, POSTN, PPARG, FCGR2A, IL26, PIK3CG, RUNX3, TGFB3, IL17D, AIM2, FBN1, SPARC, RORC, AOC3, PIK3CD, CTSS, CD274, ASPN, PIK3CB,
LTF, COL9A3, AHSG, IL3, NCAM1, TRAF3IP2, MRC1, CCR2, GPT2, PTGS1, SAA2-SAA4, TFRC, IFNA17, IL37, LACC1, RNASEH2C, SNRNP70, BCL2, TNFRSF11A, FCGR2B, IL17B, FGF13, TNFSF15, SH2D3A, ELANE,
VTN, CD38, CCL11, BMP5, MIF, RAG1, DYNLT1, FST, CXCL13, MAPK3, SEMA3D, CCR7, CXCR4, ADIPOQ, C12orf57, IL18R1, SAA4, SLC20A2, SMAD4, SSB, CLEC7A, MEPE, TIMP2, IFNA4, IFNA6,
SERPINF2, GPI, STAT6, SCX, ADA, TLR5, PRF1, NLRP1, A2M, IFNA5, FCGR1A, CX3CL1, IFNA13, HBZ, IFNA7, IFNA10, MMP14, IFNA8, RETNLB, IFNA16, STAT5B, HAPLN1, IFNA14, IFNA21, TP53,
IL17RE, MADCAM1, PSMB9, SH3BP2, CD1B, HPRT1, RNASEH2A, RETN, PER2, KLRB1, LUM, CCR5, CD1E, FKBP14, WNT5A, SERPINE1, TLR1, CD83, S100A9, COL5A2, SMAD9, IRF3, CD1A, KLRC4, IRAK1,
FRZB, ERVW-1, KIR3DL1, TNIP1, FASLG, DNAH8, ITGB1, FGFR2, DSPP, SRC, C4A, CALCR, RNASEH2B, NELFCD, WNT3A, PDCD1, ANXA5, NOS2, RARG, CD27, C1R, SMAD3, THBD, BMP1, HLA-DQB1,
KITLG, SMAD2, ITGA2B, MAF, STAT5A, SYK, DKK2, FLG, IDO1, FLG2, PRL, IDUA, GZMB, CD74, REL, VCAN, IL19, ALPP, MYH14, KIT, HGF, SDC1, PADI2, SELP, APCS,
NTRK1, CX3CR1, ENO1, IRF5, HMGB1, TGFB2, IRF7, IL2RB, CREB1, CA2, LRP6, CTRB2, CCR1, CXCR5, GHR, ACR, DKK4, IGF2, ITGAE, FCGRT, FGFR1, CASP8, LCN2, IKBKB, CD55,
IL24, EXOSC10, MCFD2, COL6A1, FGFR3, ERVFRD-1, COL6A3, CRY1, CTRB1, CSF1R, LOX, ERV3-1, TPO, PTGES, CLCN7, PIEZO2, RAG2, ITGAL, IL10RB, CYP3A4, ACKR2, ESR1, IL1RAP, GC, EDN1,
HLA-G, ENPP3, CTSB, FAS, HPD, CXCL11, SLC2A9, CD276, KL, WNT1, CASR, HMOX1, VIP, SERPINF1, TGM2, CCK, FUT4, TNFAIP6, SOCS3, CDH11, EDNRA, PSMB8, ITGB2, IKBKG, CILP,
GDF6, EXT2, APOE, MB, MATN1, GSDMD, IL16, F13B, CD2, IL17RD, HLA-DQA2, NAMPT, ITGAV, APOA1, GHRH, CRTAP, IRF1, IL32, CGAS, IL18BP, BDNF, STING1, XBP1, PRR4, CXCL5,
ADA2, EXT1, BMP3, CXCL2, TCIRG1, AP1S3, TRADD, HPX, ACE2, MX1, REN, CTSG, GLB1, IL17RB, SOCS1, ICOS, SMAD5, NR1D1, RELA, TGFBR1, CALM3, CPB2, CP, TAPBP, RBP3,
DPP4, WNT10B, GDF2, CHRD, RPF1, CRY2, CLOCK, HSPA5, IL10RA, ALPG, PRSS57, TGFBR2, MYC, AGER, PTPN2, PLOD1, ALPI, UBAC2, ATG16L1, GPX3, RO60, SHOX2, TMPRSS6, BMPR1A, CALML5,
TOR1A, HLA-DPB1, SFRP1, SYVN1, CALML3, PF4, PSTPIP2, CALML4, CALML6, HMGCR, CR2, CNMD, GPX2, SLC22A12, TLR8, IFNLR1, NPAS2, MOG, SERPINH1, SCN9A, PROCR, IL36A, GATA3, HLA-E, RSAD2,
GGCX, LIPN, MAFB, DHFR2, ADAMTS2, CHIT1, LIF, TEK, GPX7, COL12A1, MYOM2, SHH, PLAT, SERPINC1, CHUK, SLC29A3, CYP27B1, AHR, FURIN, CFTR, DHFR, AGT, GPX6, IL36B, ZMIZ1,
PDGFRA, GPX8, GPX5, PCNA, PPBP, NOS3, PYCARD, SIK1, TG, PROC, KDR, LCE3B, IRF4, RHOA, CYBRD1, SLC11A2, LCE3C, PLCG2, TGFA, MSX1, HACD1, IL4R, SIRT1, KLRK1, COA4,
KIR2DL1, WNT16, FGA, IL31, PDE6B, PIK3C3, H2BC21, CD99, ARG1, EGFR, CYBB, BAX, TBPL1, BMPR1B, HSPA4, PIEZO1, PLAU, CHST3, DCSTAMP, ALCAM, IDO2, STAT2, SH3PXD2B, MAPK8, F2R,
FCER1G, CCL21, IL2RG, NLRP6, CREM, MCAM, OCRL, ENPP2, PPM1A, SERPING1, P4HA2, SLC34A3, OSCAR, CXCR1, MMP10, TREX1, GPR65, ZFP36, CHST14, LCK, CD5, APOH, RELB, TYROBP, APOB,
CCL19, MBL2, IFIT1, AQP9, PRKACB, TBL1X, PEPD, SOX5, NKX3-2, CYCS, NKX2-3, MAPT, ADAR, SH2D3C, ENTPD1, MMP7, SYNJ2BP, NOD1, MORC3, CDKAL1, CHAD, C5AR1, PAX9, HDAC4, GCG,
TIRAP, RIPK2, FUT2, CXCR2, BTNL2, YWHAH, MAP3K7, CCR3, ATF6, ITGB3, CD209, SIGLEC1, IL18RAP, HSPG2, CYP19A1, MTHFR, TRPV5, MBP, ECM1, SLC17A1, SOX6, MDM2, GREM2, CCL22, MSTN,
SMAD7, TNFRSF10B, IL20RA, TAGLN, TRPA1, MAVS, CTSD, TIMP3, WDR11, LMAN1, FGG, SCN10A, ANGPT1, THBS1, WNT9A, MNDA, PRKACA, GSK3B, CYP2C19, TAB2, PRELP, PRKACG, EIF2AK3, ENAM, P2RX7,
TRAPPC2, CD99L2, DEFB4A, PTPN11, GNPAT, ISG15
